Organism: Homo sapiens
Source: TransmiR v3, ChIP-seq

Level 1: binding at a predicted promoter (57):
hsa-mir-10396a, hsa-mir-10396b, hsa-mir-10401, hsa-mir-12136, hsa-mir-1243, hsa-mir-1256, hsa-mir-197, hsa-mir-3128, hsa-mir-3145, hsa-mir-3150b, hsa-mir-3614, hsa-mir-3648-1, hsa-mir-3648-2, hsa-mir-3675, hsa-mir-3679, hsa-mir-3680-2, hsa-mir-3909, hsa-mir-4434, hsa-mir-4477a, hsa-mir-4477b, hsa-mir-4506, hsa-mir-4507, hsa-mir-4511, hsa-mir-4521, hsa-mir-4526,
hsa-mir-4530, hsa-mir-4537, hsa-mir-4538, hsa-mir-4539, hsa-mir-4678, hsa-mir-4696, hsa-mir-492, hsa-mir-4999, hsa-mir-5190, hsa-mir-548h-2, hsa-mir-548v, hsa-mir-570, hsa-mir-5702, hsa-mir-589, hsa-mir-603, hsa-mir-636, hsa-mir-6721, hsa-mir-6724-1, hsa-mir-6724-2, hsa-mir-6724-3, hsa-mir-6724-4, hsa-mir-6730, hsa-mir-6745, hsa-mir-6775, hsa-mir-6784,
hsa-mir-6810, hsa-mir-6859-2, hsa-mir-6867, hsa-mir-7-3, hsa-mir-7161, hsa-mir-7704, hsa-mir-8082

Level 2: binding at a promoter supported by high-throughput data (23):
hsa-mir-3611, hsa-mir-21, hsa-mir-6802, hsa-mir-3160-1, hsa-mir-3940, hsa-mir-4748, hsa-mir-1909, hsa-mir-5591, hsa-mir-3162, hsa-mir-215, hsa-mir-6804, hsa-mir-4517, hsa-mir-4485, hsa-mir-6803, hsa-mir-6793, hsa-mir-6766, hsa-mir-6791, hsa-mir-194-1, hsa-mir-5187, hsa-mir-6895, hsa-mir-6833, hsa-mir-638, hsa-mir-6894

Transcription factor: ARID3A (AT-rich interaction domain 3A)
